Set: PMC5517456-41598 2017 6288 MOESM3 ESM.xls-3-fold Up In MM-Supplementary Table S3 List Of Proteins That Are 3-Fold Enriched In Exosomes Isolated From MM Samples Compared To 24 H Sample
Species: Homo sapiens
Database: Enrichr library Rummagene signatures
Study: PMC5517456
Set type: gene sets mined from supplementary tables of open-access papers
Resource: https://rummagene.com/

Labelled up (465):
TXNRD1, PRRX2, MYO5A, MLIP, CNN2, PHEX, PRICKLE2, PGP, PIP4K2C, ESD, NFATC4, CCZ1, RRAS, NRBF2, ZNF384, TNFAIP3, AKR1C4, NPAT, RBM6, AKR7A2, ELOB, PBX2, KDM5B, CT47A2, DHTKD1,
AKR1C1, NAGK, CYSTM1, AHNAK2, MINDY1, REST, CT47A11, SLK, STARD10, PSME1, YEATS2, TMC5, AKNA, CD200, PSMA8, PGM3, TOM1L1, ARPC1A, CT47A4, TCOF1, ASPA, ABHD17C, PTPA, NAPG, CAB39L,
PITPNB, HINT1, CCDC78, HDHD2, CCZ1B, CHMP4BP1, YBX3, VAMP2, TRPC4AP, SHF, TBX21, PPP2CB, ARHGAP18, BIRC6, ARHGEF17, SMARCA2, DERA, TEX14, SCRIB, ISOC1, AAMDC, METTL9, PPP2CA, CIB1, NIF3L1,
DNAH7, SRCAP, SULT1A3, IDH2, WDR48, PRKAR2B, MAP2K4, LMNA, ATAD3A, TPM3, TBC1D32, SMIM1, CUTA, SNF8, PTTG1IP, SKIC8, ENG, MAPDA, ARHGEF37, SETD5, SNX5, ENPP3, COPE, COPS6, ZFHX2,
ALOX15, CT47A5, DNAJB7, RAPGEF2, NMI, CEP170, FBP2, CYRIB, COL16A1, TBX18, TP53BP1, DSP, OCLN, CLPTM1, ABCE1, ZNF385C, PRPS1L1, ADAMTS18, SEC13, SKP1, TOMM70, CAPN2, SMARCAD1, TGM3, BCL2L15,
ATP6V1F, CT47B1, SNX9, CMTM7, MTMR11, DPP3, PGLS, SKI, SEPTIN4, COL1A1, TSHR, NAXD, RAB3IP, TENM1, COL2A1, AKR7A3, MUC16, ANO1, ARPC5, SPATA21, ITSN1, ARG1, COL20A1, LRWD1, EEF1G,
RIT1, CT47A9, SLC16A3, NME1, CAPN1, PDZD8, COL22A1, USP12, BCL6, FBP1, TPRG1L, MTG1, GARRE1, YBX2, PAK4, STRN3, CT47A1, AKR7L, MUC15, PSME2, GCK, RASEF, LATS2, SACK1G, TALDO1,
UTP14A, NRDE2, NSDHL, COMMD9, ACSS2, USP6, PSMD14, PPP1R26, HIP1, STX19, SUSD2, RECK, CYRIA, MAPK13, COP1, SERPINB6, PSMC5, MYL6, SYPL1, ANKRD22, COX15, KIF13B, QDPR, ZSWIM8, LSS,
KRABD3, ATMIN, PTGR1, ARID2, TPM4, FFAR2, SIX3, NUTF2, WDR3, GPRIN1, UBXN6, MPST, PRPS2, STX7, COL4A4, TPD52, DHRS11, UBTD1, LANCL2, EIF5AL1, LDHB, TSTD1, GMFB, BPNT1, PPP1CB,
NBEA, RBM12, FDPS, MDH1, MFHAS1, PNP, RYR2, TMC4, GLRX3, PRG4, SETBP1, RNF122, PMM2, STK3, PKP1, ABCG1, UBE2K, FABP7, USP46, RSU1, SMARCA4, GPD1L, RGS6, RIPOR1, PPFIA4,
GALE, SFXN3, ATP2B3, CHRNB2, TNS4, DDX4, SMIM5, LIMS1, ASXL2, PARD6B, CTPS2, PIP4K2A, ZNF189, ATRN, FOXO3, EPPK1, SHPK, CALB1, ECPAS, SYTL4, ZC3H13, DGKI, DBI, GSR, CT47A8,
DCTN2, MEMO1, LRFN3, PPP2R1B, PNPLA3, ADRA1D, ZFC3H1, ATAD3B, EPS15, RFC5, ZNF423, BLVRA, CACHD1, NACA, NMRAL1, SH2D4A, UBE2D2, USP32, PSPH, SLC39A8, CYB5R3, TMEM125, GNAI1, ACP1, PRPF39,
TXNL1, PPCS, AK1, GPD1, GOLPH3L, BCL7A, MAP2K1, CRYZ, SULT1A1, ZC3H4, HMCN1, KRT20, VPS26A, EFR3A, BCL9, GLOD4, SPTBN1, ACSL1, PRMT5, KRT222, SRM, PGAP4, PSAT1, VAMP1, CT47A6,
ARRB1, PSEN1, ATAD3C, SIPA1L3, GGT5, KRT73, MSH3, CT47A12, RNF103-CHMP3, ORM2, ZDHHC14, CT47C1, CABIN1, NUDT12, PRPS1, DDAH1, KRT40, RSPH14, ORM1, FABP3, PRKAG1, DCXR, RACK1, ASS1, MYO18A,
PRDX5, BSPRY, UBE2N, SULT1A2, MVK, UBE2V2, KCNMA1, CHMP3, GIPC2, TMPRSS13, SULT1A4, AIDA, TMEM151B, CHMP4B, BDP1, PLEKHD1, TPM2, ACE, NAPA, CSNK1A1, CASP6, KIF1B, MUC1, LRATD2, EEF2K,
UBFD1, RRP1B, PPP3CC, KRT72, DNAH14, WIPF1, RPS6KA3, PTGR2, CAPZA2, SMAD5, VNN1, PPA1, CHMP5, NIPAL2, OSBPL9, COTL1, EIF5A, CFAP43, PSMD11, AP2M1, UROD, SHMT2, WEE1, STOM, UTP14C,
KCNE1, PDCD5, ZDHHC9, SPAST, NFKB1, G0S2, TAT, SH3BGRL2, GPAM, PRPSAP1, TPM1, NAPRT, SP7, CT47A7, JUP, CACNA2D1, SH3YL1, PPP1R14C, RBM12B, MSRA, FMN2, KCTD1, UBR1, CXXC5, AKR1C3,
PPP2R2A, CT47A3, SERPINB5, CT47A10, DNAJC12, OSBP, PLPBP, TWF1, ELN, CAPNS1, EP400, SPTAN1, UCHL3, INTS3, GPAT4, YTHDF2, AKR1C2, HNRNPM, PAK5, MDP1, FGR, OTUB1, SCAMP2, SUMF1, SH3BGRL3,
ERCC5, VPS18, TBC1D24, TPI1, CD109, HDAC4, XIRP2, COPG1, UBE2NL, TXLNA, PSMA7, FLNA, WHRN, IGSF5, RAB11FIP1
